Organism: Homo sapiens
Source: Enrichr library DisGeNET
Set type: genes associated with a disease
Resource: https://www.disgenet.org

Genes (9):
EWSR1 TCF4 FOXL1 CREB3L2 FUS CREB3L1 CD24 CD34 MUC4

Gene list: Low-grade fibromyxoid sarcoma
